Gene set: protein localization to cilium
Species: Homo sapiens
Database: Harmonizome dataset GO Biological Process Annotations 2023
Description: A process in which a protein is transported to, or maintained in, a location within a cilium. (Gene Ontology, GO_0061512)
Link: http://amigo.geneontology.org/amigo/term/GO_0061512
Set type: biological process
Association: gene-biological process associations from curated gene annotations
Measurement: association by literature curation

Genes (41):
- ARL3 (ARF like GTPase 3)
- ARL6 (ARF like GTPase 6)
- ATP6V1D (ATPase H+ transporting V1 subunit D)
- BBS1 (Bardet-Biedl syndrome 1)
- BBS4 (Bardet-Biedl syndrome 4)
- BBS9 (Bardet-Biedl syndrome 9)
- CC2D2A (coiled-coil and C2 domain containing 2A)
- CC2D2B (coiled-coil and C2 domain containing 2B)
- CFAP58 (cilia and flagella associated protein 58)
- CSNK1D (casein kinase 1 delta)
- DNAAF11 (dynein axonemal assembly factor 11)
- DNAH11 (dynein axonemal heavy chain 11)
- EHD1 (EH domain containing 1)
- FAM149B1 (family with sequence similarity 149 member B1)
- FSIP2 (fibrous sheath interacting protein 2)
- IFT122 (intraflagellar transport 122)
- IFT140 (intraflagellar transport 140)
- IFT20 (intraflagellar transport 20)
- IFT56 (intraflagellar transport 56)
- INVS (inversin)
- MAPK15 (mitogen-activated protein kinase 15)
- NPHP4 (nephrocystin 4)
- ODAD4 (outer dynein arm docking complex subunit 4)
- RAB29 (RAB29, member RAS oncogene family)
- RAB8A (RAB8A, member RAS oncogene family)
- RABEP1 (rabaptin, RAB GTPase binding effector protein 1)
- ROPN1 (rhophilin associated tail protein 1)
- ROPN1B (rhophilin associated tail protein 1B)
- SNX10 (sorting nexin 10)
- TCTN1 (tectonic family member 1)
- TCTN2 (tectonic family member 2)
- TMEM107 (transmembrane protein 107)
- TTC21A (tetratricopeptide repeat domain 21A)
- TTC21B (tetratricopeptide repeat domain 21B)
- TUB (TUB bipartite transcription factor)
- TULP1 (TUB like protein 1)
- TULP2 (TUB like protein 2)
- TULP3 (TUB like protein 3)
- WDR19 (WD repeat domain 19)
- WDR35 (WD repeat domain 35)
- ZNF423 (zinc finger protein 423)
